Organism: Homo sapiens
Source: Enrichr library Rummagene signatures
Set type: gene sets mined from supplementary tables of open-access papers
Resource: https://rummagene.com/

Labelled up (122):
- ABHD11 (abhydrolase domain containing 11)
- ACAA1 (acetyl-CoA acyltransferase 1)
- ACADVL (acyl-CoA dehydrogenase very long chain)
- ACOT13 (acyl-CoA thioesterase 13)
- ACY1 (aminoacylase 1)
- ALDH4A1 (aldehyde dehydrogenase 4 family member A1)
- ANO10 (anoctamin 10)
- ASAH1 (N-acylsphingosine amidohydrolase 1)
- BAG1 (BAG cochaperone 1)
- BARD1 (BRCA1 associated RING domain 1)
- BRCC3 (BRCA1/BRCA2-containing complex subunit 3)
- BSCL2 (BSCL2 lipid droplet biogenesis associated, seipin)
- CACNG4 (calcium voltage-gated channel auxiliary subunit gamma 4)
- CAPN12 (calpain 12)
- CASZ1 (castor zinc finger 1)
- CCNC (cyclin C)
- CDC42SE2 (CDC42 small effector 2)
- CFAP46 (cilia and flagella associated protein 46)
- CHTF8 (chromosome transmission fidelity factor 8)
- CLNS1A (chloride nucleotide-sensitive channel 1A)
- CSF3R (colony stimulating factor 3 receptor)
- CTBS (chitobiase)
- CTNS (cystinosin, lysosomal cystine transporter)
- CUTC (cutC copper transporter)
- CYP2A13 (cytochrome P450 family 2 subfamily A member 13)
- CYP2A6 (cytochrome P450 family 2 subfamily A member 6)
- CYP2A7 (cytochrome P450 family 2 subfamily A member 7)
- DERPC (DERPC proline and glycine rich nuclear protein)
- DGCR6 (DiGeorge syndrome critical region gene 6)
- DGCR6L (DiGeorge syndrome critical region gene 6 like)
- DMTN (dematin actin binding protein)
- DPAGT1 (dolichyl-phosphate N-acetylglucosaminephosphotransferase 1)
- DSP (desmoplakin)
- DTNBP1 (dystrobrevin binding protein 1)
- DYNC2LI1 (dynein cytoplasmic 2 light intermediate chain 1)
- DYNLT3 (dynein light chain Tctex-type 3)
- ENTPD6 (ectonucleoside triphosphate diphosphohydrolase 6)
- FADD (Fas associated via death domain)
- FANCF (FA complementation group F)
- FEZ2 (fasciculation and elongation protein zeta 2)
- GLDC (glycine decarboxylase)
- GNMT (glycine N-methyltransferase)
- GTF3C2 (general transcription factor IIIC subunit 2)
- GUSB (glucuronidase beta)
- HACD3 (3-hydroxyacyl-CoA dehydratase 3)
- HMGN1 (high mobility group nucleosome binding domain 1)
- IFNGR2 (interferon gamma receptor 2)
- IMPACT (impact RWD domain protein)
- ITGA3 (integrin subunit alpha 3)
- KBTBD4 (kelch repeat and BTB domain containing 4)
- KLHL12 (kelch like family member 12)
- KYAT1 (kynurenine aminotransferase 1)
- LAD1 (ladinin 1)
- LCMT1 (leucine carboxyl methyltransferase 1)
- LGALS7 (galectin 7)
- LGALS7B (galectin 7B)
- LIN7B (lin-7 cell polarity scaffold B)
- LRRC23 (leucine rich repeat containing 23)
- LRRC8E (leucine rich repeat containing 8 VRAC subunit E)
- LRRFIP1 (LRR binding FLII interacting protein 1)
- MEGF9 (multiple EGF like domains 9)
- MICA (MHC class I polypeptide-related sequence A)
- MICB (MHC class I polypeptide-related sequence B)
- MICOS13 (mitochondrial contact site and cristae organizing system subunit 13)
- MMAB (metabolism of cobalamin associated B)
- MRPL33 (mitochondrial ribosomal protein L33)
- MSH5 (mutS homolog 5)
- MTX2 (metaxin 2)
- NAA40 (N-alpha-acetyltransferase 40, NatD catalytic subunit)
- NFX1 (nuclear transcription factor, X-box binding 1)
- OR2A4 (olfactory receptor family 2 subfamily A member 4)
- OR2A7 (olfactory receptor family 2 subfamily A member 7)
- PARP2 (poly(ADP-ribose) polymerase 2)
- PHF11 (PHD finger protein 11)
- PIAS4 (protein inhibitor of activated STAT 4)
- PPOX (protoporphyrinogen oxidase)
- PRDX2 (peroxiredoxin 2)
- PRKCZ (protein kinase C zeta)
- PRKD2 (protein kinase D2)
- R3HDM4 (R3H domain containing 4)
- RALBP1 (ralA binding protein 1)
- RELCH (RAB11 binding and LisH domain, coiled-coil and HEAT repeat containing)
- RGMB (repulsive guidance molecule BMP co-receptor b)
- RGP1 (RGP1 partner of RAB6A GEF complex)
- RMI1 (RecQ mediated genome instability 1)
- RNASEH2A (ribonuclease H2 subunit A)
- RNF34 (ring finger protein 34)
- S100PBP (S100P binding protein)
- SBNO2 (strawberry notch homolog 2)
- SDHAF3 (succinate dehydrogenase complex assembly factor 3)
- SEC14L2 (SEC14 like lipid binding 2)
- SERINC3 (serine incorporator 3)
- SFI1 (SFI1 centrin binding protein)
- SFTA2 (surfactant associated 2)
- SGSM2 (small G protein signaling modulator 2)
- SNAP23 (synaptosome associated protein 23)
- SNAPC4 (small nuclear RNA activating complex polypeptide 4)
- SORD (sorbitol dehydrogenase)
- SRF (serum response factor)
- STX17 (syntaxin 17)
- SULF2 (sulfatase 2)
- SUMF2 (sulfatase modifying factor 2)
- TACC2 (transforming acidic coiled-coil containing protein 2)
- TBC1D14 (TBC1 domain family member 14)
- TLE5 (TLE family member 5, transcriptional modulator)
- TM4SF1 (transmembrane 4 L six family member 1)
- TMEM150A (transmembrane protein 150A)
- TMEM69 (transmembrane protein 69)
- TNFRSF14 (TNF receptor superfamily member 14)
- TNK1 (tyrosine kinase non receptor 1)
- UBAC1 (UBA domain containing 1)
- UFC1 (ubiquitin-fold modifier conjugating enzyme 1)
- UVSSA (UV stimulated scaffold protein A)
- VHL (von Hippel-Lindau tumor suppressor)
- VPS29 (VPS29 retromer complex component)
- VRK3 (VRK serine/threonine kinase 3)
- VWA2 (von Willebrand factor A domain containing 2)
- YIF1B (Yip1 interacting factor homolog B, membrane trafficking protein)
- ZFAND1 (zinc finger AN1-type containing 1)
- ZFHX2 (zinc finger homeobox 2)
- ZNF142 (zinc finger protein 142)
- ZNF205 (zinc finger protein 205)

Set: PMC3307061-onc2011301x21.xls-gene sets-Lim Mature Luminal Vs Stromal Up
Study: PMC3307061
